# TGFB1I1 (transforming growth factor beta 1 induced transcript 1)

Organism: Homo sapiens
Source: RegNetwork

Targets (20):
AR, CRKL, EP300, FKBP1A, GIT1, GIT2, HIPK3, HSPB1, ITGA4, MAPK15, NR3C1, PTK2, PTK2B, PTPN12, SDC4, SLC6A3, SVIL, TGFBR2, TRAF4, UBQLN4
